# MicroRNA MIR451 family (MIR451)

Organism: Homo sapiens
Source: HGNC gene groups

References: PMID:17588470.

Members (2):
- MIR451B (microRNA 451b)
- MIR451A (microRNA 451a)

Identifier: HGNC group 1727
Parent terms: subgroup of MicroRNAs (MIR)
